Disease: long QT syndrome 3
Species: Rattus norvegicus
Database: Alliance of Genome Resources disease annotations
Description: A long QT syndrome that has material basis in dominant inheritance of mutation in the SCN5A gene on chromosome 3p22.2.
Identifier: DOID:0110646
Synonyms: Long QT Syndrome Type 3; LQT3
Parent terms: is a autosomal dominant disease; is a digenic disease; is a long QT syndrome
Evidence codes: IEA electronic annotation

Associated genes (1):
- Scn5a (sodium voltage-gated channel alpha subunit 5): implicated via orthology, IEA based on SCN5A (Hsa), Scn5a (Mmu)
